LAP3 (Homo sapiens): relations recorded in MSigDB transcription factor motif sets

LAP3 has its expression controlled by HSF1; HSF2; MAX; MYC; MYCN.